Transcription factor: MYBL1 (MYB proto-oncogene like 1)
Species: Homo sapiens
Database: ChEA3 tissue library, lung
Content: genes co-expressed with the factor in samples of this tissue

Co-expressed genes (300):
ANLN, SACK1D, DNMT1, BUB1, DBF4, PPAN, MYBBP1A, ERCC6L, TROAP, CDC20, CDCA2, NOP2, CDCA3, ELAC2, AURKB, NUP88, PUS7, CHTF18, DEPDC1, SLC4A7, DDX27, FANCA, NDOR1, RP11-22B23.1, RPS6KB2,
RFC5, RRM2, UHRF1, RAD54L, CIP2A, DHX37, DAP3, GLMN, KIF2C, EZH2, DNAJC11, DDX12P, AURKA, POLR1E, PPAT, TBK1, TPX2, PDSS1, PALS1, MELK, IQGAP3, CTPS1, SMG5, DCAF15, CEP128,
WDR4, LRPPRC, PTCD3, HJURP, EIF4A1, RAD51AP1, WRAP53, LRRC40, SLC16A1, CCNA2, RNF216, SRSF2, PYGL, RTEL1, RCC1, HELLS, DDX31, KPNA2, RINT1, RP11-475E11.9, DBF4B, RAD18, THOP1, TRIM37, POLQ,
WDHD1, CCDC137, PITX3, PDCD11, TRAIP, NCAPH, RP11-474G23.1, NUP43, LANCL2, ZNF280C, RACGAP1, FZR1, TOE1, EXOSC3, GJB7, POLR1B, FANCB, PSMD1, DDX20, PMS2, DLGAP5, NCAPG2, NOL10, FBF1, EXOSC2,
SPDL1, KRI1, RBM15, CDCA8, INCENP, NOL11, RRP9, HASPIN, LARS2, AC006486.9, C5orf34, ORC1, RBM19, DRG2, CDC6, ATXN7L2, CEP164, UTP14A, RNGTT, EIF5A, KIF20B, AJM1, WDR3, COPS5, VAX2,
DEPDC1B, KHDC4, CTD-2139B15.1, AC005307.3, MAP3K14, GPHN, CACTIN, ODF2, RP11-49P4.7, TSR1, CTB-60B18.22, WDR70, OR10AE3P, GBX2, ATG16L1, RRP7BP, AC006538.4, NUP205, TAF13, PAXX, PMS2P1, NSUN2, PRPF40A, MAPKAP1, PRIM1,
HNRNPAB, ANKRD13C, HCG4P5, TEX10, ATR, FANCG, ACAD9, HNRNPC, SGO2, REXO4, KIF18A, RP11-109L13.5, ANAPC7, PRPS1, SHPK, BOLA2P1, UBE2S, NUP155, INTS13, KIFC1, NEU3, CDC37, CKAP2L, NUP54, GAPDH,
CTB-14A14.2, NOP58, CLNS1A, CLPB, DAMA-236L13.20, KLF2P3, ALKBH8, PHF20, SRSF10, VOPP1, H2BC13, MSH2, TRPC4AP, C2orf69, KCNQ5, GEMIN5, STIL, PFAS, MCM10, NCAPD3, NCAPD2, H2AC10P, RP5-862P8.3, TTC4, CEP85,
PRPF38B, KCTD13, CGAS, UFSP1, SART3, DIAPH3, IGHMBP2, ADGRF3, PKMYT1, HROB, ASPM, UTP15, KIF4A, USP36, PIP4K2C, WDR36, DENR, DDX11, NUF2, VIM, CALR3, NOM1, EXO1, POLR3B, RRS1,
TAF5, H4C16, GFM1, RP11-977G19.10, CEP55, H2AC3P, TRAPPC14, ABCF1, BRME1, UBE2C, ZNF586, SPC24, CTC-512J12.6, KNL1, KIF4B, PRKDC, TRMT10C, NPM1, NUP98, TTI1, CTU2, EXOSC10, MECR, RANGAP1, TEDC1,
PPIH, ITFG2, RBL1, AF131216.1, TCOF1, EIF3G, SEC61G, CHCHD3, UAP1, TPM3, CCDC142, SUPT16H, AATF, EBNA1BP2, TOP3B, ZNF786, ARHGEF39, ABCC11, HMMR, RHEBL1, SOCS4, UNCX, ST7L, CDC45, POLR2B,
NDUFV1, OR8B9P, KIF22, POLR2D, NUSAP1, C1QBP, COPS3, TDP1, BRD8, CENPO, PLEKHN1, UTP20, TEX15, ANAPC1, DDN, TTK, RRP1B, NUP35, PUS1, TOP3A, ALKBH1, NPHP3-ACAD11, UBE2T, PPP6R3, AC004987.10
